Relations of Homo sapiens IFT57 in MSigDB transcription factor motif sets, through Pathway Commons

IFT57 has its expression controlled by CREB1; E4F1; MYB; SP1; ZNF384.